intracellular receptor signaling pathway
Mus musculus, Gene Ontology annotations

The series of molecular signals initiated by a ligand binding to a receptor located within a cell.

Identifier: GO:0030522
Synonyms: intracellular receptor mediated signaling pathway; intracellular receptor-mediated signaling pathway; intracellular receptor-mediated signalling pathway
Parent terms: is a intracellular signal transduction
Child terms with annotated genes: cytoplasmic pattern recognition receptor signaling pathway (139); nuclear receptor-mediated signaling pathway (97)
Aspect: biological process
Evidence codes: IBA biological aspect of ancestor; IEA electronic annotation; IMP mutant phenotype; ISO sequence orthology; ISS sequence or structural similarity

Genes annotated directly (8):
- Ar (androgen receptor): involved in, ISS; IEA; ISO
- Epg5 (ectopic P-granules 5 autophagy tethering factor): acts upstream of or within, IMP PMID:34520306
- Flt1 (FMS-like tyrosine kinase 1): involved in, ISO
- Nr1h2 (nuclear receptor subfamily 1, group H, member 2): involved in, IBA; IEA
- Nr1h3 (nuclear receptor subfamily 1, group H, member 3): involved in, IBA; IEA
- Pparg (peroxisome proliferator activated receptor gamma): involved in, IBA; IEA
- Rora (RAR-related orphan receptor alpha): involved in, ISS; IEA; ISO
- Stat3 (signal transducer and activator of transcription 3): involved in, ISO

Genes annotated directly: involved in, IBA (9):
Nr1i2, Nr1h5, Nr1d2, Nr1h4, Nr1i3, Nr1d1, Ppard, Vdr, Ppara

Genes annotated directly: involved in, IEA (25):
- Nr2c1 (nuclear receptor subfamily 2, group C, member 1)
- Nr2f2 (nuclear receptor subfamily 2, group F, member 2)
- Nr2f6 (nuclear receptor subfamily 2, group F, member 6)
- Nr2f1 (nuclear receptor subfamily 2, group F, member 1)
- Arnt (aryl hydrocarbon receptor nuclear translocator)
- Esrrb (estrogen related receptor, beta)
- Nr4a1 (nuclear receptor subfamily 4, group A, member 1)
- Esrra (estrogen related receptor, alpha)
- Hnf4g (hepatocyte nuclear factor 4, gamma)
- Hnf4a (hepatic nuclear factor 4, alpha)
- Esr1 (estrogen receptor 1 (alpha))
- Rorb (RAR-related orphan receptor beta)
- Nr2e1 (nuclear receptor subfamily 2, group E, member 1)
- Nr4a3 (nuclear receptor subfamily 4, group A, member 3)
- Nr6a1 (nuclear receptor subfamily 6, group A, member 1)
- Pou5f1 (POU domain, class 5, transcription factor 1)
- Nr4a2 (nuclear receptor subfamily 4, group A, member 2)
- Nr5a2 (nuclear receptor subfamily 5, group A, member 2)
- Nr2c2 (nuclear receptor subfamily 2, group C, member 2)
- Esr2 (estrogen receptor 2 (beta))
- Nr2e3 (nuclear receptor subfamily 2, group E, member 3)
- Ahrr (aryl-hydrocarbon receptor repressor)
- Rorc (RAR-related orphan receptor gamma)
- Nr5a1 (nuclear receptor subfamily 5, group A, member 1)
- Srebf1 (sterol regulatory element binding transcription factor 1)

Complexes and other annotated entities (4):
- RXRalpha-NCOA1 activated retinoic acid receptor complex: involved in, IEA
- PXR-NCOA1 activated nuclear receptor complex: involved in, IEA
- RXRalpha-PXR nuclear receptor complex: involved in, IEA
- RARalpha-NCOA1 activated retinoic acid receptor complex: involved in, IEA

Further genes annotated to more specific terms (222):
AA986860, Aars2, Abhd17a, Abhd2, Actn4, Ahr, Akt1, Aldh1a2, Aloxe3, Alpk1, Armh3, Arv1, Aurkb, Banf1, Becn1, Brcc3, Brcc3dc, Btk, Calcoco1, Carm1, Ccdc62, Ccdc92, Cd86, Cgas, Clpb,
Cpt1a, Crkl, Csnk1a1, Cst11, Cul5, Cyp26a1, Cyp26b1, Daxx, Ddx17, Ddx39a, Ddx3x, Ddx41, Ddx5, Ddx56, Dhx58, Dnaja1, Dpp8, Dpp9, Elp6, Errfi1, Esrrg, Fam120b, Fkbp4, Frk, Gkn2,
Gm16364, Gper1, Gprin3, Greb1l, Gsdmd, Havcr2, Hdac2, Hmga1, Huwe1, Ifih1, Igtp, Inava, Ipo5, Irak1, Irak4, Irf1, Irf2, Irf3, Irf5, Irf7, Irgm1, Irgm2, Itch, Jak2, Kat5,
Kcnj8, Kdm3a, Kdm4c, Klf9, Kmt2e, Lacc1, Lats1, Lsm14a, Lyplal1, Map2k3, Map2k6, Map3k20, Map3k7, Mapk11, Mapk14, Mapk8, Marchf5, Mavs, Med1, Myd88, Nagk, Ncoa1, Ncoa2, Ncoa3, Nedd4,
Nek7, Nfkbia, Nkx3-1, Nlrp1a, Nlrp1b, Nlrp3, Nlrp6, Nod1, Nod2, Nr3c1, Nr3c2, Oas1a, Oas1c, Oas1d, Oas1e, Oas1f, Oas1h, Oas3, Or51e2, Otulin, Padi2, Paqr3, Paqr7, Paqr8, Park7,
Pcbp2, Pde3a, Pdk3, Pepd, Pgr, Phb1, Phb2, Pias2, Pik3ap1, Pim1, Pla2g10, Pml, Pou4f2, Ppargc1b, Ppp6c, Prkdc, Psmc3ip, Ptf1a, Ptges3, Ptpn6, Pycard, Ranbp2, Rara, Rarb, Rarg,
Rbfox2, Rela, Rftn1, Rhoa, Rictor, Rigi, Ripk2, Rnf135, Rnf144a, Rnf170, Rnf185, Rnf34, Rnf7, Rwdd1, Rxra, Rxrb, Rxrg, Safb, Scgb2a2, Scimp, Sec14l1, Snw1, Spsb3, Src, Steep1,
Sting1, Tab1, Taf7, Tarbp2, Tax1bp1, Tbk1, Tbx1, Thra, Thrb, Ticam1, Tifa, Tlr13, Tlr3, Tlr7, Tlr8, Tlr9, Tmf1, Tnf, Tnip2, Traf3ip3, Traf6, Trerf1, Trex1, Trim25, Trim31,
Trim56, Trim65, Trip4, Ube3a, Ubr5, Ufl1, Unc93b1, Washc4, Wbp2, Xiap, Xpnpep1, Ywhae, Ywhah, Zdhhc1, Zdhhc18, Zdhhc4, Zdhhc5, Zdhhc7, Zdhhc9, Zmiz1, Znrf1, Znrf4
